Organism: Homo sapiens
Source: MSigDB 2026.2.Hs, GO biological process

Members (96):
- ACVR1 (activin A receptor type 1)
- AIDA (axin interactor, dorsalization associated)
- APLNR (apelin receptor)
- ARL6 (ARF like GTPase 6)
- ASB2 (ankyrin repeat and SOCS box containing 2)
- BBS4 (Bardet-Biedl syndrome 4)
- BBS5 (Bardet-Biedl syndrome 5)
- BBS7 (Bardet-Biedl syndrome 7)
- BICC1 (BicC family RNA binding protein 1)
- CCDC39 (coiled-coil domain 39 molecular ruler complex subunit)
- CCDC40 (coiled-coil domain 40 molecular ruler complex subunit)
- CER1 (cerberus 1, DAN family BMP antagonist)
- CFAP45 (cilia and flagella associated protein 45)
- CFAP52 (cilia and flagella associated protein 52)
- CFAP53 (cilia and flagella associated protein 53)
- CFC1 (cryptic, EGF-CFC family member 1)
- CFC1B (cryptic, EGF-CFC family member 1B)
- CIROP (ciliated left-right organizer metallopeptidase)
- CIROZ (ciliated left-right organizer protein containing ZP-N domains)
- CITED2 (Cbp/p300 interacting transactivator with ED-rich tail 2)
- CNOT3 (CCR4-NOT transcription complex subunit 3)
- CRIPTO (cripto, EGF-CFC family member)
- CRIPTO3 (cripto, EGF-CFC family member 3)
- DAND5 (DAN domain BMP antagonist family member 5)
- DAW1 (dynein assembly factor with WD repeats 1)
- DDIT3 (DNA damage inducible transcript 3)
- DLL1 (delta like canonical Notch ligand 1)
- DNAAF1 (dynein axonemal assembly factor 1)
- DNAAF11 (dynein axonemal assembly factor 11)
- DNAAF19 (dynein axonemal assembly factor 19)
- DNAAF4 (dynein axonemal assembly factor 4)
- DNAH11 (dynein axonemal heavy chain 11)
- DNAH5 (dynein axonemal heavy chain 5)
- DNAI1 (dynein axonemal intermediate chain 1)
- DNAI2 (dynein axonemal intermediate chain 2)
- DVL1 (dishevelled segment polarity protein 1)
- DVL2 (dishevelled segment polarity protein 2)
- ENG (endoglin)
- ENKUR (enkurin, TRPC channel interacting protein)
- FOLR1 (folate receptor alpha)
- FOXH1 (forkhead box H1)
- FOXJ1 (forkhead box J1)
- FOXN4 (forkhead box N4)
- GALNT11 (polypeptide N-acetylgalactosaminyltransferase 11)
- GATA4 (GATA binding protein 4)
- GREM1 (gremlin 1, DAN family BMP antagonist)
- GREM2 (gremlin 2, DAN family BMP antagonist)
- HAND1 (heart and neural crest derivatives expressed 1)
- IHH (Indian hedgehog signaling molecule)
- KIF3B (kinesin family member 3B)
- LEFTY1 (left-right determination factor 1)
- MEF2C (myocyte enhancer factor 2C)
- MEGF8 (multiple EGF like domains 8)
- MESP1 (mesoderm posterior bHLH transcription factor 1)
- MICAL2 (microtubule associated monooxygenase, calponin and LIM domain containing 2)
- MICOS10-NBL1 (MICOS10-NBL1 readthrough)
- MKKS (MKKS centrosomal shuttling protein)
- MMP21 (matrix metallopeptidase 21)
- NBL1 (NBL1, DAN family BMP antagonist)
- NCLN (nicalin)
- NDRG4 (NDRG family member 4)
- NEK8 (NIMA related kinase 8)
- NKX2-5 (NK2 homeobox 5)
- NODAL (nodal growth differentiation factor)
- NOMO1 (NODAL modulator 1)
- NOMO3 (NODAL modulator 3)
- NOTCH1 (notch receptor 1)
- NOTCH2 (notch receptor 2)
- NPHP3 (nephrocystin 3)
- ODAD2 (outer dynein arm docking complex subunit 2)
- ODAD3 (outer dynein arm docking complex subunit 3)
- ODAD4 (outer dynein arm docking complex subunit 4)
- OFD1 (OFD1 centriole and centriolar satellite protein)
- PIERCE1 (piercer of microtubule wall 1)
- PIERCE2 (piercer of microtubule wall 2)
- PITX2 (paired like homeodomain 2)
- PKD1L1 (polycystin 1 like 1, transient receptor potential channel interacting)
- PKD2 (polycystin 2, transient receptor potential cation channel)
- RFX3 (regulatory factor X3)
- RNF207 (ring finger protein 207)
- SETDB2 (SET domain bifurcated histone lysine methyltransferase 2)
- SHH (sonic hedgehog signaling molecule)
- SMAD2 (SMAD family member 2)
- SMO (smoothened, frizzled class receptor)
- SOSTDC1 (sclerostin domain containing 1)
- SOX17 (SRY-box transcription factor 17)
- SOX18 (SRY-box transcription factor 18)
- SRF (serum response factor)
- STIL (STIL centriolar assembly protein)
- TBX1 (T-box transcription factor 1)
- TBX2 (T-box transcription factor 2)
- TBX20 (T-box transcription factor 20)
- TGFBR2 (transforming growth factor beta receptor 2)
- VANGL2 (VANGL planar cell polarity protein 2)
- WNT8B (Wnt family member 8B)
- ZIC3 (Zic family zinc finger 3)

Gene set: GOBP_SPECIFICATION_OF_SYMMETRY
specification of symmetry
Exact source: GO:0009799
